# competitive fitness: increased (part 3 of 11)

Organism: Saccharomyces cerevisiae S288C
Source: Saccharomyces Genome Database phenotype annotations

The ability of a mutant strain to grow or survive under conditions of direct competition with wild type or other mutants.

Genes whose perturbation gives this phenotype, continued:
- RAD23 (Rad23p): null, competitive growth, minimal medium, Relative fitness score: 1.013 PMID:18622397
- RPS8A: null, homozygous diploid, competitive growth, conditions that mimic Phase II of a batch fermentation (equi PMID:24040173
- HEM3 (hydroxymethylbilane synthase): reduction of function, competitive growth, minimal medium, Relative fitness score: 1.019 PMID:18622397
- ARB1: null, homozygous diploid, competitive growth, synthetic oak exudate medium (OAK) PMID:23103169
- STT3: reduction of function, competitive growth, minimal medium, Relative fitness score: 1.008 PMID:18622397
- CHS3: null, competitive growth, minimal medium, Relative fitness score: 1.003 PMID:18622397
- SPG3: null, competitive growth, minimal medium, Relative fitness score: 1.012 PMID:18622397; null, homozygous diploid, competitive growth, rich medium (YPD) w/6% ethanol (ETH) PMID:23103169
- DGR2: null, homozygous diploid, competitive growth, conditions that mimic Phase I of a batch fermentation (equiv PMID:24040173
- HEK2: null, homozygous diploid, competitive growth, rich medium (YPD) w/6% ethanol (ETH) PMID:23103169
- ALG3: null, competitive growth, minimal medium, Relative fitness score: 1.022 PMID:18622397
- YPS3: null, competitive growth, minimal medium, Relative fitness score: 1.02 PMID:18622397
- UCC1 (Ucc1p): null, competitive growth, minimal medium, Relative fitness score: 1.005 PMID:18622397
- ADI1: null, competitive growth, minimal medium, Relative fitness score: 1.005 PMID:18622397
- SAW1: null, homozygous diploid, competitive growth, synthetic complete medium (SC) PMID:23103169
- CIN4: null, competitive growth, minimal medium, Relative fitness score: 1.002 PMID:18622397
- BSC5: null, competitive growth, minimal medium, Relative fitness score: 1.009 PMID:18622397
- AGE2: null, homozygous diploid, competitive growth, rich medium (YPD) w/6% ethanol (ETH) PMID:23103169
- YLR171W: null, homozygous diploid, competitive growth, synthetic complete medium (SC) PMID:23103169
- NTG2: null, competitive growth, minimal medium, Relative fitness score: 1.001 PMID:18622397
- YOR029W: null, competitive growth, minimal medium, Relative fitness score: 1.015 PMID:18622397; null, homozygous diploid, competitive growth, rich medium (YPD) w/6% ethanol (ETH) PMID:23103169; null, homozygous diploid, competitive growth, synthetic complete medium (SC) PMID:23103169
- YOR263C: null, competitive growth, minimal medium, Relative fitness score: 1.012 PMID:18622397
- PEX1: null, homozygous diploid, competitive growth, synthetic complete medium (SC) PMID:23103169; null, homozygous diploid, competitive growth, conditions that mimic Phase I of a batch fermentation (equiv PMID:24040173
- DAL81: null, homozygous diploid, competitive growth, synthetic oak exudate medium (OAK) PMID:23103169
- YLR169W: null, homozygous diploid, competitive growth, synthetic complete medium (SC) PMID:23103169
- YPL162C: null, competitive growth, minimal medium, Relative fitness score: 1.014 PMID:18622397; null, homozygous diploid, competitive growth, rich medium (YPD) w/6% ethanol (ETH) PMID:23103169
- VPS20: null, homozygous diploid, competitive growth, conditions that mimic Phase I of a batch fermentation (equiv PMID:24040173
- LIP1: reduction of function, competitive growth, minimal medium, Relative fitness score: 1.011 PMID:18622397
- AXL1: null, competitive growth, minimal medium, Relative fitness score: 1.004 PMID:18622397
- CAD1 (Cad1p): null, competitive growth, minimal medium, Relative fitness score: 1.007 PMID:18622397
- PUT3 (Put3p): null, competitive growth, minimal medium, Relative fitness score: 1.007 PMID:18622397; null, homozygous diploid, competitive growth, glycerol medium (YPG) PMID:23103169; null, homozygous diploid, competitive growth, rich medium (YPD) w/6% ethanol (ETH) PMID:23103169; 1 more
- YER134C: null, competitive growth, minimal medium, Relative fitness score: 1.001 PMID:18622397
- PDR5: null, competitive growth, minimal medium, Relative fitness score: 1.027 PMID:18622397
- GOR1: null, competitive growth, minimal medium, Relative fitness score: 1.005 PMID:18622397
- YLR152C: null, competitive growth, minimal medium, Relative fitness score: 1.004 PMID:18622397; null, homozygous diploid, competitive growth, rich medium (YPD) w/6% ethanol (ETH) PMID:23103169
- YPR172W: null, competitive growth, minimal medium, Relative fitness score: 1.044 PMID:18622397
- YPL039W: null, competitive growth, minimal medium, Relative fitness score: 1.001 PMID:18622397
- RGD2: null, competitive growth, minimal medium, Relative fitness score: 1.012 PMID:18622397
- ENT1: null, competitive growth, minimal medium, Relative fitness score: 1.006 PMID:18622397; null, homozygous diploid, competitive growth, rich medium (YPD) w/6% ethanol (ETH) PMID:23103169
- MGP12: null, competitive growth, minimal medium, Relative fitness score: 1.003 PMID:18622397
- CMR3: null, competitive growth, minimal medium, Relative fitness score: 1.004 PMID:18622397
- YDR220C: null, competitive growth, minimal medium, Relative fitness score: 1.003 PMID:18622397
- YEL028W: null, competitive growth, minimal medium, Relative fitness score: 1.005 PMID:18622397
- CRR1: null, competitive growth, minimal medium, Relative fitness score: 1.002 PMID:18622397; null, homozygous diploid, competitive growth, rich medium (YPD) w/6% ethanol (ETH) PMID:23103169; null, homozygous diploid, competitive growth, synthetic complete medium (SC) PMID:23103169
- MSB4: null, competitive growth, minimal medium, Relative fitness score: 1.028 PMID:18622397
- DAT1: null, competitive growth, minimal medium, Relative fitness score: 1.019 PMID:18622397
- SNL1: null, homozygous diploid, competitive growth, glycerol medium (YPG) PMID:23103169; null, homozygous diploid, competitive growth, rich medium (YPD) w/6% ethanol (ETH) PMID:23103169; null, homozygous diploid, competitive growth, synthetic complete medium (SC) PMID:23103169; 1 more
- YLR001C: null, competitive growth, minimal medium, Relative fitness score: 1.008 PMID:18622397
- SDH7: null, competitive growth, minimal medium, Relative fitness score: 1.004 PMID:18622397
- SEC18: reduction of function, competitive growth, minimal medium, Relative fitness score: 1.001 PMID:18622397
- FPK1: null, competitive growth, minimal medium, Relative fitness score: 1.008 PMID:18622397
- APM1: null, homozygous diploid, competitive growth, synthetic complete medium (SC) PMID:23103169
- YHR139C-A (uncharacterized protein): null, competitive growth, minimal medium, Relative fitness score: 1.002 PMID:18622397
- YKL053W: null, homozygous diploid, competitive growth, glycerol medium (YPG) PMID:23103169; null, homozygous diploid, competitive growth, synthetic complete medium (SC) PMID:23103169
- YOR019W: null, competitive growth, minimal medium, Relative fitness score: 1.004 PMID:18622397
- YKU70: null, homozygous diploid, competitive growth, rich medium (YPD) w/6% ethanol (ETH) PMID:23103169
- YCR001W: null, competitive growth, minimal medium, Relative fitness score: 1.028 PMID:18622397; null, homozygous diploid, competitive growth, glycerol medium (YPG) PMID:23103169; null, homozygous diploid, competitive growth, rich medium (YPD) w/6% ethanol (ETH) PMID:23103169; 1 more
- YEL068C: null, competitive growth, minimal medium, Relative fitness score: 1.005 PMID:18622397
- HOS1 (histone deacetylase): null, competitive growth, minimal medium, Relative fitness score: 1.001 PMID:18622397
- SPP382: reduction of function, competitive growth, minimal medium, Relative fitness score: 1.004 PMID:18622397
- BMT6: null, competitive growth, minimal medium, Relative fitness score: 1.024 PMID:18622397
- PET127: null, competitive growth, minimal medium, Relative fitness score: 1.002 PMID:18622397
- FIT1: null, competitive growth, minimal medium, Relative fitness score: 1.001 PMID:18622397; null, homozygous diploid, competitive growth, glycerol medium (YPG) PMID:23103169
- TPO5: null, competitive growth, minimal medium, Relative fitness score: 1.001 PMID:18622397; null, homozygous diploid, competitive growth, synthetic complete medium (SC) PMID:23103169
- RKM2: null, homozygous diploid, competitive growth, rich medium (YPD) w/6% ethanol (ETH) PMID:23103169
- PRP28: reduction of function, competitive growth, minimal medium, Relative fitness score: 1.007 PMID:18622397
- SIW14: null, competitive growth, YPD PMID:23103169; null, homozygous diploid, competitive growth, synthetic oak exudate medium (OAK) PMID:23103169
- UPS3: null, competitive growth, minimal medium, Relative fitness score: 1.005 PMID:18622397
- MET1: null, competitive growth, minimal medium, Relative fitness score: 1.012 PMID:18622397
- PUL3: null, competitive growth, minimal medium, Relative fitness score: 1.016 PMID:18622397
- SSP120: null, competitive growth, minimal medium, Relative fitness score: 1.007 PMID:18622397
- ATG26: null, competitive growth, minimal medium, Relative fitness score: 1.006 PMID:18622397
- LCL1: null, competitive growth, minimal medium, Relative fitness score: 1.006 PMID:18622397; null, homozygous diploid, competitive growth, glycerol medium (YPG) PMID:23103169; null, homozygous diploid, competitive growth, synthetic complete medium (SC) PMID:23103169
- DNL4: null, homozygous diploid, competitive growth, rich medium (YPD) w/6% ethanol (ETH) PMID:23103169
- RPL22B: null, competitive growth, minimal medium, Relative fitness score: 1.006 PMID:18622397
- MFG1: null, competitive growth, minimal medium, Relative fitness score: 1.001 PMID:18622397
- PTR3: reduction of function, competitive growth, minimal medium, Relative fitness score: 1.003 PMID:18622397
- GUD1: null, competitive growth, minimal medium, Relative fitness score: 1.001 PMID:18622397
- MSN4: null, competitive growth, minimal medium, Relative fitness score: 1.012 PMID:18622397
- MSI1: null, homozygous diploid, competitive growth, synthetic complete medium (SC) PMID:23103169
- SRP101: reduction of function, competitive growth, minimal medium, Relative fitness score: 1.001 PMID:18622397
- YLR122C: null, competitive growth, minimal medium, Relative fitness score: 1.004 PMID:18622397
- ACM1: null, homozygous diploid, competitive growth, synthetic complete medium (SC) PMID:23103169
- YGR050C: null, competitive growth, minimal medium, Relative fitness score: 1.012 PMID:18622397; null, homozygous diploid, competitive growth, glycerol medium (YPG) PMID:23103169
- UGA4: null, competitive growth, minimal medium, Relative fitness score: 1.006 PMID:18622397
- CIT3: null, competitive growth, minimal medium, Relative fitness score: 1.002 PMID:18622397
- SSP1: null, competitive growth, minimal medium, Relative fitness score: 1.001 PMID:18622397
- GCV1: null, competitive growth, minimal medium, Relative fitness score: 1.005 PMID:18622397
- PUG1: null, competitive growth, minimal medium, Relative fitness score: 1.003 PMID:18622397
- MAD2: null, homozygous diploid, competitive growth, conditions that mimic Phase II of a batch fermentation (equi PMID:24040173
- YPR126C: null, competitive growth, minimal medium, Relative fitness score: 1.003 PMID:18622397
- CRF1: null, competitive growth, minimal medium, Relative fitness score: 1.001 PMID:18622397
- RTC6: null, homozygous diploid, competitive growth, synthetic oak exudate medium (OAK) PMID:23103169
- YGR079W: null, homozygous diploid, competitive growth, glycerol medium (YPG) PMID:23103169
- OPT1 (oligopeptide transporter OPT1): null, competitive growth, minimal medium, Relative fitness score: 1.003 PMID:18622397
- GRX8: null, competitive growth, minimal medium, Relative fitness score: 1.007 PMID:18622397
- YGR130C: null, competitive growth, minimal medium, Relative fitness score: 1.003 PMID:18622397
- YPS6: null, competitive growth, minimal medium, Relative fitness score: 1.009 PMID:18622397
- ARO9: null, competitive growth, minimal medium, Relative fitness score: 1.005 PMID:18622397
- ARI1: null, competitive growth, minimal medium, Relative fitness score: 1.002 PMID:18622397
- SLI1: null, competitive growth, minimal medium, Relative fitness score: 1.004 PMID:18622397
- YKL177W: null, competitive growth, minimal medium, Relative fitness score: 1.004 PMID:18622397
- KGD1: null, homozygous diploid, competitive growth, rich medium (YPD) w/6% ethanol (ETH) PMID:23103169
- YOL085C: null, competitive growth, minimal medium, Relative fitness score: 1.007 PMID:18622397; null, homozygous diploid, competitive growth, glycerol medium (YPG) PMID:23103169
- MDM36: null, competitive growth, YPD PMID:23103169; null, homozygous diploid, competitive growth, glycerol medium (YPG) PMID:23103169; null, homozygous diploid, competitive growth, rich medium (YPD) w/6% ethanol (ETH) PMID:23103169; 1 more
- VRL1: null, competitive growth, minimal medium, Relative fitness score: 1.003 PMID:18622397
- VIR1: null, competitive growth, minimal medium, Relative fitness score: 1.002 PMID:18622397
- SAP155: null, homozygous diploid, competitive growth, conditions that mimic Phase I of a batch fermentation (equiv PMID:24040173
- TEA1: null, competitive growth, minimal medium, Relative fitness score: 1.005 PMID:18622397; null, homozygous diploid, competitive growth, rich medium (YPD) w/6% ethanol (ETH) PMID:23103169
- APA1: null, competitive growth, minimal medium, Relative fitness score: 1.002 PMID:18622397; null, homozygous diploid, competitive growth, glycerol medium (YPG) PMID:23103169; null, homozygous diploid, competitive growth, conditions that mimic Phase I of a batch fermentation (equiv PMID:24040173
- EXG1: null, competitive growth, minimal medium, Relative fitness score: 1.006 PMID:18622397
- PEX22: null, homozygous diploid, competitive growth, synthetic complete medium (SC) PMID:23103169
- TVP38: null, competitive growth, minimal medium, Relative fitness score: 1.014 PMID:18622397
- ORT1: null, homozygous diploid, competitive growth, glycerol medium (YPG) PMID:23103169; null, homozygous diploid, competitive growth, rich medium (YPD) w/6% ethanol (ETH) PMID:23103169
- SIL1: null, competitive growth, minimal medium, Relative fitness score: 1.003 PMID:18622397
- TAF11: reduction of function, competitive growth, minimal medium, Relative fitness score: 1.004 PMID:18622397
- DAL82: null, competitive growth, minimal medium, Relative fitness score: 1.024 PMID:18622397
- ABP140: null, competitive growth, minimal medium, Relative fitness score: 1.007 PMID:18622397
- VFA1: null, competitive growth, minimal medium, Relative fitness score: 1.004 PMID:18622397; null, homozygous diploid, competitive growth, glycerol medium (YPG) PMID:23103169; null, homozygous diploid, competitive growth, rich medium (YPD) w/6% ethanol (ETH) PMID:23103169
- PDR16: null, homozygous diploid, competitive growth, rich medium (YPD) w/6% ethanol (ETH) PMID:23103169
- YJR020W: null, competitive growth, minimal medium, Relative fitness score: 1.001 PMID:18622397
- YBP1: null, homozygous diploid, competitive growth, rich medium (YPD) w/6% ethanol (ETH) PMID:23103169
- SOP4: null, homozygous diploid, competitive growth, synthetic complete medium (SC) PMID:23103169
- MSB1: null, homozygous diploid, competitive growth, glycerol medium (YPG) PMID:23103169
- RAD30: null, homozygous diploid, competitive growth, glycerol medium (YPG) PMID:23103169
- RRM3: null, homozygous diploid, competitive growth, rich medium (YPD) w/6% ethanol (ETH) PMID:23103169
- RPN4: null, homozygous diploid, competitive growth, synthetic oak exudate medium (OAK) PMID:23103169
- FPY1: null, competitive growth, minimal medium, Relative fitness score: 1.001 PMID:18622397
- RPS6B: null, homozygous diploid, competitive growth, conditions that mimic Phase II of a batch fermentation (equi PMID:24040173
- TMT1: null, competitive growth, minimal medium, Relative fitness score: 1.005 PMID:18622397
- PYK2: null, competitive growth, minimal medium, Relative fitness score: 1.003 PMID:18622397
- SMF2: null, homozygous diploid, competitive growth, glycerol medium (YPG) PMID:23103169; null, homozygous diploid, competitive growth, synthetic complete medium (SC) PMID:23103169
- DMO2: null, homozygous diploid, competitive growth, synthetic oak exudate medium (OAK) PMID:23103169
- AQY1 (Aqy1p): null, competitive growth, minimal medium, Relative fitness score: 1.002 PMID:18622397
- KTR2: null, competitive growth, minimal medium, Relative fitness score: 1.022 PMID:18622397
- YIL055C: null, homozygous diploid, competitive growth, rich medium (YPD) w/6% ethanol (ETH) PMID:23103169; null, homozygous diploid, competitive growth, conditions that mimic Phase II of a batch fermentation (equi PMID:24040173
- RPO31: reduction of function, competitive growth, minimal medium, Relative fitness score: 1.002 PMID:18622397
- YPR064W: null, homozygous diploid, competitive growth, rich medium (YPD) w/6% ethanol (ETH) PMID:23103169
- SNA4: null, competitive growth, minimal medium, Relative fitness score: 1.003 PMID:18622397
- YCR087C-A (uncharacterized protein): null, homozygous diploid, competitive growth, conditions that mimic Phase I of a batch fermentation (equiv PMID:24040173
- YMR172C-A: null, competitive growth, minimal medium, Relative fitness score: 1.002 PMID:18622397
- DSK2: null, competitive growth, minimal medium, Relative fitness score: 1.019 PMID:18622397
- YGR067C: null, competitive growth, minimal medium, Relative fitness score: 1.012 PMID:18622397; null, homozygous diploid, competitive growth, glycerol medium (YPG) PMID:23103169
- PIR1: null, competitive growth, minimal medium, Relative fitness score: 1.007 PMID:18622397
- RTK1: null, competitive growth, minimal medium, Relative fitness score: 1.003 PMID:18622397; null, homozygous diploid, competitive growth, synthetic complete medium (SC) PMID:23103169
- ASG1: null, competitive growth, minimal medium, Relative fitness score: 1.009 PMID:18622397; null, homozygous diploid, competitive growth, rich medium (YPD) w/6% ethanol (ETH) PMID:23103169; null, homozygous diploid, competitive growth, synthetic complete medium (SC) PMID:23103169; 2 more
- ARO5: null, competitive growth, minimal medium, Relative fitness score: 1.006 PMID:18622397
- EXP1: null, competitive growth, minimal medium, Relative fitness score: 1.003 PMID:18622397; null, homozygous diploid, competitive growth, rich medium (YPD) w/6% ethanol (ETH) PMID:23103169
- PXA2: null, competitive growth, minimal medium, Relative fitness score: 1.011 PMID:18622397
- YAL004W: null, competitive growth, minimal medium, Relative fitness score: 1.011 PMID:18622397; null, homozygous diploid, competitive growth, synthetic complete medium (SC) PMID:23103169
- YCR006C: null, competitive growth, minimal medium, Relative fitness score: 1.022 PMID:18622397
- SEC5: reduction of function, competitive growth, minimal medium, Relative fitness score: 1.002 PMID:18622397
- RPL2A: null, homozygous diploid, competitive growth, conditions that mimic Phase II of a batch fermentation (equi PMID:24040173
- EDC2: null, competitive growth, minimal medium, Relative fitness score: 1.001 PMID:18622397
- BRN1: reduction of function, competitive growth, minimal medium, Relative fitness score: 1.005 PMID:18622397
- CUS2: null, competitive growth, YPD PMID:23103169; null, homozygous diploid, competitive growth, glycerol medium (YPG) PMID:23103169; null, homozygous diploid, competitive growth, rich medium (YPD) w/6% ethanol (ETH) PMID:23103169; 1 more
- CAB3: reduction of function, competitive growth, minimal medium, Relative fitness score: 1.004 PMID:18622397
- SEC10: reduction of function, competitive growth, minimal medium, Relative fitness score: 1.003 PMID:18622397
- SQS1: null, homozygous diploid, competitive growth, glycerol medium (YPG) PMID:23103169
- FOL1: reduction of function, competitive growth, minimal medium, Relative fitness score: 1.008 PMID:18622397
- NTO1: null, competitive growth, minimal medium, Relative fitness score: 1.007 PMID:18622397
- CAR2: null, competitive growth, minimal medium, Relative fitness score: 1.01 PMID:18622397
- RCE1: null, competitive growth, minimal medium, Relative fitness score: 1.018 PMID:18622397; null, homozygous diploid, competitive growth, glycerol medium (YPG) PMID:23103169
- IZH3: null, competitive growth, minimal medium, Relative fitness score: 1.014 PMID:18622397
- DXO1: null, competitive growth, minimal medium, Relative fitness score: 1.004 PMID:18622397
- CCC1: null, homozygous diploid, competitive growth, rich medium (YPD) w/6% ethanol (ETH) PMID:23103169
- SPT23: null, competitive growth, minimal medium, Relative fitness score: 1.026 PMID:18622397; null, homozygous diploid, competitive growth, rich medium (YPD) w/6% ethanol (ETH) PMID:23103169
- PLB3: null, competitive growth, minimal medium, Relative fitness score: 1.004 PMID:18622397
- OPT2: null, competitive growth, minimal medium, Relative fitness score: 1.03 PMID:18622397
- TOS7: null, homozygous diploid, competitive growth, glycerol medium (YPG) PMID:23103169
- ORM1: null, homozygous diploid, competitive growth, glycerol medium (YPG) PMID:23103169
- MCM1: reduction of function, competitive growth, minimal medium, Relative fitness score: 1.008 PMID:18622397
- PLN1: null, competitive growth, minimal medium, Relative fitness score: 1.003 PMID:18622397
- ROM1: null, homozygous diploid, competitive growth, glycerol medium (YPG) PMID:23103169
- YOR318C: null, competitive growth, minimal medium, Relative fitness score: 1.004 PMID:18622397
- TIR2: null, competitive growth, minimal medium, Relative fitness score: 1.03 PMID:18622397
- NIT3: null, competitive growth, minimal medium, Relative fitness score: 1.004 PMID:18622397; null, homozygous diploid, competitive growth, glycerol medium (YPG) PMID:23103169
- AVT2: null, competitive growth, minimal medium, Relative fitness score: 1.005 PMID:18622397
- TAE1: null, homozygous diploid, competitive growth, glycerol medium (YPG) PMID:23103169
- PMI40: reduction of function, competitive growth, minimal medium, Relative fitness score: 1.004 PMID:18622397
- LSM4 (U6 snRNA complex subunit LSM4): reduction of function, competitive growth, minimal medium, Relative fitness score: 1.013 PMID:18622397
- SHE2: null, competitive growth, minimal medium, Relative fitness score: 1.005 PMID:18622397; null, homozygous diploid, competitive growth, glycerol medium (YPG) PMID:23103169
- YET2: null, homozygous diploid, competitive growth, glycerol medium (YPG) PMID:23103169
- ADE4: null, competitive growth, minimal medium, Relative fitness score: 1.003 PMID:18622397
- RPN11: reduction of function, competitive growth, minimal medium, Relative fitness score: 1.006 PMID:18622397
- TIF2: null, homozygous diploid, competitive growth, conditions that mimic Phase I of a batch fermentation (equiv PMID:24040173
- HRP1: reduction of function, competitive growth, minimal medium, Relative fitness score: 1.009 PMID:18622397
- SRY1: null, competitive growth, minimal medium, Relative fitness score: 1.016 PMID:18622397
- UBC7: null, competitive growth, minimal medium, Relative fitness score: 1.015 PMID:18622397; null, homozygous diploid, competitive growth, rich medium (YPD) w/6% ethanol (ETH) PMID:23103169; null, homozygous diploid, competitive growth, synthetic complete medium (SC) PMID:23103169; 1 more
- NNT1: null, competitive growth, minimal medium, Relative fitness score: 1.001 PMID:18622397
- RNT1: reduction of function, competitive growth, minimal medium, Relative fitness score: 1.006 PMID:18622397
- FYV10: null, competitive growth, minimal medium, Relative fitness score: 1.008 PMID:18622397; null, homozygous diploid, competitive growth, conditions that mimic Phase II of a batch fermentation (equi PMID:24040173
- LAG1: null, competitive growth, minimal medium, Relative fitness score: 1.011 PMID:18622397
- UBC8: null, homozygous diploid, competitive growth, synthetic complete medium (SC) PMID:23103169
- GPI14: reduction of function, competitive growth, minimal medium, Relative fitness score: 1.001 PMID:18622397
- PDR11: null, competitive growth, minimal medium, Relative fitness score: 1.04 PMID:18622397
- YOL118C: null, competitive growth, minimal medium, Relative fitness score: 1.042 PMID:18622397
- STB2: null, competitive growth, minimal medium, Relative fitness score: 1.01 PMID:18622397
- SHR5: null, competitive growth, minimal medium, Relative fitness score: 1.048 PMID:18622397
- CDC9: reduction of function, competitive growth, minimal medium, Relative fitness score: 1.002 PMID:18622397
- YKL147C: null, competitive growth, minimal medium, Relative fitness score: 1.002 PMID:18622397
- MMF1: reduction of function, competitive growth, minimal medium, Relative fitness score: 1.007 PMID:18622397
- OSH2: null, competitive growth, minimal medium, Relative fitness score: 1.002 PMID:18622397
- ZIM17: reduction of function, competitive growth, minimal medium, Relative fitness score: 1.003 PMID:18622397
- RDS1: null, competitive growth, minimal medium, Relative fitness score: 1.007 PMID:18622397
- RMD5: null, homozygous diploid, competitive growth, synthetic complete medium (SC) PMID:23103169
- HAB1: null, competitive growth, minimal medium, Relative fitness score: 1.001 PMID:18622397
- YOR343C: null, competitive growth, minimal medium, Relative fitness score: 1.022 PMID:18622397
- FUN30: null, homozygous diploid, competitive growth, synthetic complete medium (SC) PMID:23103169
- NFI1: null, homozygous diploid, competitive growth, glycerol medium (YPG) PMID:23103169
- HST4: null, homozygous diploid, competitive growth, rich medium (YPD) w/6% ethanol (ETH) PMID:23103169
- ACH1: null, competitive growth, minimal medium, Relative fitness score: 1.006 PMID:18622397
- TRF5: null, homozygous diploid, competitive growth, glycerol medium (YPG) PMID:23103169
- YNL205C: null, homozygous diploid, competitive growth, glycerol medium (YPG) PMID:23103169; null, homozygous diploid, competitive growth, synthetic complete medium (SC) PMID:23103169
- YOR041C: null, competitive growth, minimal medium, Relative fitness score: 1.01 PMID:18622397
- PNG1: null, competitive growth, minimal medium, Relative fitness score: 1.003 PMID:18622397
- YMR315W: null, competitive growth, minimal medium, Relative fitness score: 1.009 PMID:18622397
- CIR1: null, competitive growth, minimal medium, Relative fitness score: 1.002 PMID:18622397
- FUB1: null, competitive growth, minimal medium, Relative fitness score: 1.001 PMID:18622397
- YKR040C: null, competitive growth, minimal medium, Relative fitness score: 1.006 PMID:18622397
- SWI5: null, homozygous diploid, competitive growth, conditions that mimic Phase II of a batch fermentation (equi PMID:24040173
- SUM1: null, homozygous diploid, competitive growth, synthetic complete medium (SC) PMID:23103169
- STP22: null, homozygous diploid, competitive growth, conditions that mimic Phase I of a batch fermentation (equiv PMID:24040173
- XYL2: null, competitive growth, minimal medium, Relative fitness score: 1.005 PMID:18622397; null, homozygous diploid, competitive growth, rich medium (YPD) w/6% ethanol (ETH) PMID:23103169
- ECM12: null, competitive growth, minimal medium, Relative fitness score: 1.002 PMID:18622397
- BNA7: null, competitive growth, minimal medium, Relative fitness score: 1.002 PMID:18622397
- GCG1: null, competitive growth, minimal medium, Relative fitness score: 1.004 PMID:18622397
- EMP46: null, competitive growth, minimal medium, Relative fitness score: 1.008 PMID:18622397
- RRT5: null, competitive growth, minimal medium, Relative fitness score: 1.002 PMID:18622397
- YEL023C: null, competitive growth, minimal medium, Relative fitness score: 1.005 PMID:18622397
- RTC3: null, homozygous diploid, competitive growth, glycerol medium (YPG) PMID:23103169
- DIC1: null, competitive growth, minimal medium, Relative fitness score: 1.014 PMID:18622397
- DOS2: null, competitive growth, minimal medium, Relative fitness score: 1.011 PMID:18622397
- NDE2: null, competitive growth, minimal medium, Relative fitness score: 1.005 PMID:18622397; null, competitive growth, YPD PMID:23103169; null, homozygous diploid, competitive growth, glycerol medium (YPG) PMID:23103169; 1 more
- MRK1: null, homozygous diploid, competitive growth, glycerol medium (YPG) PMID:23103169
- YIL025C: null, competitive growth, minimal medium, Relative fitness score: 1.004 PMID:18622397
- MNL1: null, competitive growth, minimal medium, Relative fitness score: 1.002 PMID:18622397; null, competitive growth, YPD PMID:23103169; null, homozygous diploid, competitive growth, synthetic complete medium (SC) PMID:23103169
- NHP6A: null, competitive growth, minimal medium, Relative fitness score: 1.018 PMID:18622397; null, homozygous diploid, competitive growth, synthetic complete medium (SC) PMID:23103169
- DSS4 (guanine nucleotide exchange factor DSS4): null, competitive growth, minimal medium, Relative fitness score: 1.002 PMID:18622397
- YGL034C: null, competitive growth, minimal medium, Relative fitness score: 1.004 PMID:18622397
- GCD6: reduction of function, competitive growth, minimal medium, Relative fitness score: 1.006 PMID:18622397
- DCS2: null, homozygous diploid, competitive growth, glycerol medium (YPG) PMID:23103169; null, homozygous diploid, competitive growth, synthetic complete medium (SC) PMID:23103169

Child terms with annotated genes: competitive fitness: increased (ethanol) (635)
